DOHH2
Homo sapiens, Harmonizome dataset CCLE Cell Line Gene Expression Profiles

Set type: cell line
Association: gene-cell line associations by differential expression of gene across cell lines
Measurement: gene expression by microarray

High expression (633):
OPN1SW, GGA2, SAMD12, PTPN18, STX7, RNGTT, IGKV1D-8, PNPLA7, PARN, RBM6, BLOC1S6, CARD11, GNA13, IL4R, RAPGEF5, SMARCB1, LILRB1, UIMC1, TBC1D1, BCL7A, RBM12B-AS1, ZFAND4, TSC1, STAG3, STAP1,
PPM1E, LOC100128164, ALOX5, PUS10, HMCES, TAGAP, MBD4, RAD17, SYNE2, UBXN1, LSM10, LOC100130872, SMIM14, BTNL9, PVRIG, IRF8, EAF2, PLEKHF2, NEIL1, CD22, FCRL1, RHOBTB2, TBC1D4, GNG7, ASB13,
ZPBP2, CNR1, LOC339685, ZNF318, PMPCB, ELL3, MYBL1, BACH2, HS2ST1, FANCA, SCAF4, CCDC88A, P2RY8, REL, UBE2D2, STARD7, UVRAG, FAS-AS1, TASOR2, PPP2R3B, PRKAR2B, RGS13, WDR76, CD180, HLA-DOB,
DNMT1, PRDM2, STRBP, HRK, SPEN, E2F5, EPM2A, NIPSNAP3B, LSMEM2, IQCB1, ZNF581, QSOX2, KBTBD8, NLRC3, GPRC6A, GIT2, SLC30A4, OR14J1, LINC00487, MTMR14, FCRL2, P2RY12, SWAP70, ATP2A3, TNFRSF13C,
CAMLG, HNRNPA3P1, AP3B1, IKZF3, AMFR, SETX, FAM107B, LOC286367, PARP1, AKAP13, RSPH6A, FGD6, LOC100128993, WFDC11, SYVN1, DAXX, NFKBID, AKNA, LINC00852, BPNT1, LOC100507330, TULP2, CYB561A3, AIM2, KCTD7,
VHL, PRDM15, FOXO1, PELI1, CXCR5, ARID1B, S100Z, ANKRD26, AKIRIN2, RRP7A, DEPDC5, HDAC1, LOC100507006, CEP135, DCAF12, SELENOO, FOLR2, IGLV3-19, RALGPS2, LOC286149, SLC15A2, BLK, CCDC106, BMP7, PSMA8,
GNAL, METAP2, DANCR, INTS15, ANKRD13A, USP34, WEE1, POU2F2, IMP4, SLC35D1, MARF1, MTMR12, LIMD2, TERF2, AGER, S1PR2, BRWD1, TMEM131L, IGLV7-43, NLRP4, CRIP3, HTR3A, HECW1-IT1, NIN, SERPINA9,
MFHAS1, LOC100507480, GPR52, ENPP3, BCL11A, LAPTM5, MFNG, AFF2, TMEM243, SYK, QARS, ATM, WAPL, SLX4, MEGF11, GLCCI1, ORAI2, SYNRG, UBE2G1, CRHBP, SGPP1, LOC643355, CDK14, DDX39A, PTPRC,
MIXL1, GRAP, LOC100506207, FRMPD3, CAMK2D, PRPSAP2, L3MBTL2, ZNF767P, CNTRL, AFMID, VMA22, KCNJ1, CDCA7, MYO9A, CCDC69, PHF3, CD37, UBE2J1, ZCCHC10, KRTAP13-1, MIR600HG, CCDC136, ING3, TRAV25, DEFB126,
RFC1, CCDC38, LEKR1, MCUB, CA6, DEF8, CD19, TRANK1, NUMB, BPTF, LOC100505918, BCL6, DTX1, DCK, OR10A4, CARMIL2, KMT2C, FBXO41, EXOC1, TAS2R8, LOC100130428, DCAF1, MGME1, BMP3, MRPS27,
IKZF1, SBF1, GNB5, MAPK10, PDYN, SRSF5, FLJ38717, SEL1L3, PPP1R3E, C1orf220, IRAG2, IRAG1-AS1, ZNF215, ANKLE1, LRRK1, ACRBP, SNORA64, CCDC117, SNX30, TSC22D4, CAPN10, RABGAP1L, WDR81, NCOA3, MON1A,
TBC1D21, SFI1, FCRLA, LSM14A, P2RX5, DNAJC14, SLC43A2, SREBF2, TRAV13-1, TRA2A, POU2AF1, PPIL2, WWC3, DNASE1, PDE4A, MYBPC2, PIK3CG, TMEM131, MSS51, CEP104, CCNG2, N4BP3, REG3G, GNAT1, ELK4,
CIMIP2B, CARF, VNN2, ABI1, FCRL3, LOC100506302, HOMEZ, DKFZP586I1420, LUC7L2, USP6NL, ZBTB14, PRDM10, ASMTL-AS1, STAC3, IGSF22, CCDC78, TBCC, DAZAP1, HCLS1, FAM76B, HLA-F-AS1, MYO9B, LOC100507389, CNST, RASGRP3,
DRC10, PCDHGC3, LOC100130100, PPP6R2, IMPDH2, ZNF831, BCAS4, MMAB, PNOC, TAT, GTSF1L, ANKRD44, FCHSD2, MGC15705, LOC100505549, ABR, LOC100289495, AMER1, OAZ1, STK17B, SLC25A27, EIF2AK3, DBIL5P, ACY3, PHF6,
MS4A1, CD27, SLC25A42, EXOG, PRDM10-DT, CLCN6, TUBB3, ESR2, EPC1, TUBGCP5, GCSAM, MARCHF9, MOB3A, H4C6, SIGLEC16, GSX1, IFNLR1, LTA4H, SERPINB9, NEK9, EEF2, COL4A3, MKNK2, WDR33, CRTC2,
CYTH4, HTT, MARCHF1, UCP2, RBM38, PLEKHA2, SMDT1, AWAT1, CSF2RB, TTTY10, HVCN1, KCNH4, RFTN1, LOC401176, DAPP1, PXK, NLK, RECQL5, UBTF, PLCL2, ZNF646, IL21, FLJ32790, CUL3, DLEU2,
LOC285889, ZC3H12D, RUBCN, CELA2B, PPP1CC, CHIA, TOP3B, LOC253573, C21orf58, TLR10, SMAD1, DAOA-AS1, TUBGCP6, MKLN1, TARS3, WRN, TLR9, UPF3A, ITSN2, IGHE, SLC2A4, ZBTB2, CSK, INIP, GLYATL2,
ACADM, SAMD1, RAPGEF6, RABEP2, BTK, NKAIN3, GGA1, RBM5, NSUN5P1, TRAJ41, TTLL9, GMDS, TRPM7, TRPV5, EHMT1, MAPK8IP3, PHF14, TMEM86B, RPL3, KCNAB3, NAPSB, PAXIP1, PDZD2, PPP3CC, DENND4A,
STAT6, POLH, KRTAP4-6, ARL11, PCDHGA10, PLEKHG1, DGKD, PAG1, MTHFR, INKA1, TBC1D10C, KCNN3, CADPS, SRSF6, ADAM28, RBM12, RMND5B, SPIB, MDM4, CCDC85A, ANKAR, ZNF385B, CDK13, JCHAIN, BTF3,
TRAV13-2, SNHG7, RAPGEF1, LOC150051, APBB1IP, ARHGEF1, GRIP1, RPLP2, SPATA42, CD83, MIDEAS, MAG, LOC100288152, ANGPTL6, FOXP1-IT1, EML6, UBE2N, TRIM40, DBNL, OPALIN, PAFAH1B1, FERMT3, KLHL6, GTSE1-DT, C9orf50,
LOC286190, IGLV5-45, FAM241A, RNF144B, TSPYL6, PTPRCAP, LOC100130458, KDM5D, OSBPL10, LMX1A, LOC400958, TRAC, TENT5D, TBL1Y, ADCY10, IGHV1-69, PCDHGB5, E2F2, QTMAN, BAZ1B, HEPACAM, RHOH, CFAP119, CUX1, CENPH,
PIK3AP1, TNFSF8, OR5L2, TRRAP, CCM2, SLC2A5, SNAP23, MEIS3, SPATA16, TANK, GGNBP2, RAB33A, CD79A, P2RY13, CASP2, POLR1HASP, GTF2IRD1, IFNA16, ERCC6L2, CD38, MILR1, TNKS, CHAMP1, HMG20A, TSPAN33,
EIF3L, RPL15, SUSD3, PATE1, SNU13, SLC13A2, DMXL1, PLCG2, KCNA7, DNAJC10, OR10A3, STK40, GARIN6, NECAP2, CD53, H2AZ2, HTR3B, PHF8, CORO1A, TBC1D22A, RPL11, FAABTP, RGS8, LORICRIN, PTEN,
BFSP2, IGLL3P, PEBP4, LOC100507461, CYBB, EYA3, SLC15A4, USP7, GARIN2, VPREB3, SMARCA4, KRTAP11-1, ETS1, WASF1, LINC02909, CAGE1, CIPC, PRKCD, SKAP2, ADAM19, CIRBP, IL36B, SLC2A6, ISG20, CHAT,
EFCAB12, CBFA2T3, ODC1, ARHGEF18, USF2, BTG1, IGLV6-57, RRN3P3, CYP51A1, CLRN1, SLAMF6, DNAH8, ADCK2, ST6GAL1, CHLSN, ZAN, HCRT, ASMT, IGBP1, MAP4K2, CCDC171, MADCAM1, PPP1R16B, ATP10D, IGLV2-14,
LOC285627, ZNF208, EPM2AIP1, RFC2, TBC1D10B, FAM76A, PEX16, RUBCNL

Low expression (207):
RNF213, IRF2BP2, ANP32D, OLIG3, FZD5, RNF11, CCDC22, PPP2CB, ACSM5, ZNF697, STAT1, LINC00475, RASL12, HAND2, FLCN, GALNT13, CD151, UNC13B, XAGE3, ATP6V1B1, ZMYND11, PGRMC1, DNAJC1, SPNS1, CREB3L2,
VMP1, UMODL1-AS1, CNIH4, LGALS3, CIDEC, IL20RB, CTSD, SGSH, MT2A, CTSB, MINPP1, HSP90B1, ASAP2, LOC100129361, PTTG1IP, CEBPD, TFG, FIBCD1, ANO10, SELENOW, ERC2-IT1, SCAPER, ODAM, NCKAP1, WSB2,
ALS2, IER5L, VPS26B, DAD1, NMT2, NECTIN2, MICALL2, YBX3, ABCC11, PCSK9, TANC1, RASAL2, LOC100506358, MID1IP1, ACO1, SLC35B1, ALG2, MORN2, SLC39A1, DHRS7B, TMEM54, NOL3, GNS, CCNO, NUDT12,
MAGT1, GIPC1, PSAP, WDFY1, DCTD, TARS1, SKI, SEMA6C, PRDX4, SEC11A, EMC3, HNRNPLL, SLC35G3, CRYL1, RTL8A, TMEM184B, DUSP3, ZNF223, SELENOS, SUB1, PLGRKT, TSKU, PHLDB1, TMEM63B, ZNRF3,
HEBP1, TBC1D16, CRNDE, BCAP31, PELO, PDIA5, POMGNT2, ADGRA3, CYFIP1, PSG4, CCL7, NAA35, FNDC3A, PECR, SLC2A4RG, PCYOX1, PIGG, NGRN, ANKRD9, STXBP4, MED19, LINC00474, YES1, RAB40B, VKORC1,
LEPROTL1, LAPTM4A, UXS1, SCML1, AAR2, ANKRD2, DNAJB4, C1orf198, ACTN1, HOMER3, NCAN, CBY1, FAN1, CANT1, TMEM9, RTN4, CTSA, MTFR1, TMED10, FKBP2, POMGNT1, GAB2, ANAPC13, PIR, TXNDC12,
SLC35B2, ZNF180, MPP3, KIF21A, MYDGF, PC, AKT1S1, PCCA, LOC100130452, CERS6, TRIP4, MRPL33, ATP1B1, MANBAL, PCDHB6, AGAP1, SPRY2, LGMN, SRD5A3, ZNRF1, SARAF, UMODL1, ZBTB8A, SDC4, PCDHB10,
CDIPT, TOR1B, ADAM9, BICDL2, EMC4, ZNF132, RPN2, WFS1, DYNLT1, ACP2, SPRY1, PCAT6, KIF1B, ZNF556, DOCK1, ATP9A, TMTC3, VPS26A, PYGB, NFIC, NACC2, ABI3BP, TNFAIP1, TBC1D29P, TIMP1,
OPTN, CPO, TEX2, GAS2L1, ECE1, SERINC5, MIMS2
